Organism: Rattus norvegicus
Source: Rat Genome Database disease ontology annotations (part 1 of 2)
Evidence codes: IAGP association of genotype and phenotype; ISO sequence orthology; ISS sequence or structural similarity

Genes annotated directly (615):
- Aaas: ISO from ClinVar PMID:25741868
- Abcd4: ISO from ClinVar PMID:25741868
- Abl1: ISO from ClinVar PMID:25741868
- Acadsb: ISO from ClinVar PMID:25741868
- Ace: ISO from ClinVar PMID:25741868
- Aco2: ISO from ClinVar PMID:25741868
- Acox1: ISO from ClinVar PMID:25741868
- Acp5: ISO from ClinVar PMID:21217752
- Acsl4: ISO from ClinVar PMID:10854107
- Acta2: ISO from ClinVar PMID:15138499
- Actb: ISO from ClinVar PMID:25741868
- Adar: ISO from ClinVar PMID:25741868
- Adarb1: ISO from ClinVar PMID:25741868
- Add3: ISO from ClinVar PMID:25741868
- Adgrl2: ISO PMID:30340542
- Adnp: ISO from ClinVar PMID:24531329
- Aff2: ISO from ClinVar PMID:25741868
- Aff4: ISO from ClinVar PMID:25730767
- Afg2a: ISO from ClinVar PMID:25741868
- Afg3l2 (AFG3 like matrix AAA peptidase subunit 2): ISO from ClinVar PMID:25741868
- Agt: ISO from ClinVar PMID:25741868
- Agtpbp1: ISO from ClinVar PMID:25741868
- Ahi1: ISO from ClinVar PMID:28492532
- Aldh18a1: ISO from ClinVar PMID:25741868
- Alg1 (ALG1, chitobiosyldiphosphodolichol beta-mannosyltransferase): ISO from ClinVar PMID:17576681
- Alg13: ISO from ClinVar PMID:33734437
- Alg14 (ALG14, UDP-N-acetylglucosaminyltransferase subunit): ISO from ClinVar PMID:25741868
- Alg3: ISO from ClinVar PMID:25741868
- Alg8: ISO from ClinVar PMID:23806237
- Als2: ISO from ClinVar PMID:25741868
- Alx4: ISO from ClinVar PMID:19692347
- Ampd2: ISO from ClinVar PMID:25741868
- Ank1: ISO from ClinVar PMID:25741868
- Ankle2: ISO from ClinVar PMID:25259927
- Ankrd11: ISO from ClinVar PMID:21782149
- Ankrd17: ISO from ClinVar PMID:25741868
- Ap4m1: ISO from ClinVar PMID:24700674
- Ap4s1: ISO from ClinVar PMID:16199547
- Ar: ISO from ClinVar PMID:10359561
- Arcn1: ISO from ClinVar PMID:25741868
- Arf3: ISO from ClinVar PMID:25741868
- Arfgef1 (ARF guanine nucleotide exchange factor 1): ISO from ClinVar PMID:25741868
- Arfgef2 (ARF guanine nucleotide exchange factor 2): ISO from ClinVar PMID:25741868
- Arhgap1: ISO from ClinVar PMID:25741868
- Arhgef2: ISO from ClinVar PMID:25741868
- Arhgef9: ISO from ClinVar PMID:28492532
- Arid1a: ISO from ClinVar PMID:25741868
- Arid1b: ISO from ClinVar PMID:17576681
- Arl14ep: ISO from ClinVar PMID:25741868
- Arsa: ISO from ClinVar PMID:25741868
- Arv1: ISO from ClinVar PMID:25741868
- Arvcf: ISO from ClinVar PMID:25741868
- Arx: ISO from ClinVar PMID:25741868
- Ash1l: ISO from ClinVar PMID:25363760
- Aspm: ISO from ClinVar PMID:12355089; ISO PMID:20823249; ISS from MouseDO | treatment, ISO PMID:20823249
- Asxl1: ISO from ClinVar PMID:16412590
- Asxl3: ISO from ClinVar PMID:25131622
- Atl1: ISO from ClinVar PMID:19423133
- Atm: ISO from ClinVar PMID:19781682
- Atn1: ISO from ClinVar PMID:25741868
- Atp2b3: ISO from ClinVar PMID:25741868
- Atp6v1b1: ISO from ClinVar PMID:18368028
- Atp7a: ISO from ClinVar PMID:18414213
- Atp8a2: ISO from ClinVar PMID:28492532
- Atpaf2: ISO from ClinVar PMID:16199547
- Atr: ISO from ClinVar PMID:25741868
- Atrx: ISO from ClinVar PMID:10632111
- Auts2: ISO from ClinVar PMID:25205402
- Bap1: ISO from ClinVar PMID:25741868
- Bcap31: ISO from ClinVar PMID:10329713
- Bckdhb: ISO from ClinVar PMID:25741868
- Bckdk: ISO from ClinVar PMID:25741868
- Bcl11b: ISO from ClinVar PMID:25741868
- Bcorl1: ISO from ClinVar PMID:25741868
- Blm: ISO from ClinVar PMID:24728327
- Bmp4: ISO from ClinVar PMID:25741868
- Bptf: ISO from ClinVar PMID:25741868
- Brat1: ISO from ClinVar PMID:22279524
- Brca2: ISO from ClinVar PMID:11802209
- Brf1: ISO from ClinVar PMID:25561519
- Bub1b: ISO from CTD PMID:15475955
- C1h19orf12: ISO from ClinVar PMID:23166001
- Cacna1a: ISO from ClinVar PMID:10371528
- Cacna1d: ISO from ClinVar PMID:25741868
- Cacna1g (calcium voltage-gated channel subunit alpha1 G): ISO from ClinVar PMID:28492532
- Camk2b (calcium/calmodulin-dependent protein kinase II beta): ISO from ClinVar PMID:29100089
- Camsap1: ISO from ClinVar PMID:25741868
- Capn15: ISO from ClinVar PMID:25741868
- Cars2: ISO from ClinVar PMID:25741868
- Cask: ISO from ClinVar PMID:18414213; ISO from CTD PMID:19165920
- Cbl: ISO from ClinVar PMID:25741868
- Cbs: ISO from ClinVar PMID:10363126
- Cc2d2a (coiled-coil and C2 domain containing 2A): ISO from ClinVar PMID:16199547
- Ccdc186: ISO from ClinVar PMID:33259146
- Ccdc88a: ISO from ClinVar PMID:25741868
- Cdc42bpb: ISO from ClinVar PMID:25741868
- Cdc45: ISO from ClinVar PMID:25741868
- Cdc6: ISO from ClinVar PMID:25741868
- Cdk13: ISO from ClinVar PMID:25741868
- Cdk19: ISO from ClinVar PMID:25741868
- Cdk5rap2: ISO from ClinVar PMID:25741868; ISO PMID:26436113; ISS from MouseDO
- Cdkl2: ISO from ClinVar PMID:25741868
- Cdkl5: ISO from ClinVar PMID:21318334
- Cdon: ISO from ClinVar PMID:25741868
- Cenpf: ISO from ClinVar PMID:25741868
- Cep290: ISO from ClinVar PMID:25741868
- Cep63: ISO from ClinVar; ISO from CTD PMID:21983783
- Cftr: ISO from ClinVar PMID:10719683
- Champ1: ISO from ClinVar PMID:25741868
- Chd2: ISO from ClinVar PMID:23708187
- Chd7: ISO from ClinVar PMID:16169932
- Chrnb2: ISO from ClinVar PMID:25741868
- Cilk1: ISO from ClinVar PMID:25741868
- Cit: IAGP PMID:10219263; ISO from ClinVar PMID:25741868
- Cit<fhJjlo>: IAGP PMID:10219263
- Cited2: ISO from ClinVar PMID:25741868
- Clcn1: ISO from ClinVar PMID:23152584
- Clcn3: ISO from ClinVar PMID:25741868
- Clcn4: ISO from ClinVar PMID:25741868
- Cldn5: ISO from ClinVar PMID:25741868
- Clpp: ISO from ClinVar PMID:25741868
- Cltc (clathrin heavy chain): ISO from ClinVar PMID:25741868
- Cnksr2: ISO from ClinVar PMID:25223753
- Cntnap1: ISO from ClinVar PMID:25741868
- Cog1: ISO from ClinVar PMID:25741868
- Col4a1: ISO from ClinVar PMID:25741868
- Col7a1: ISO from ClinVar PMID:12787275
- Col9a1 (collagen type IX alpha 1 chain): ISO from ClinVar PMID:28492532
- Comp (cartilage oligomeric matrix protein): ISO from ClinVar PMID:25741868
- Copb2 (coat protein complex I subunit beta 2): ISS from MouseDO
- Coq4: ISO from ClinVar PMID:25658047
- Cpap: ISO from ClinVar PMID:15793586
- Cplane1: ISO from ClinVar PMID:25741868
- Cr2: ISO from ClinVar PMID:22035880
- Crebbp: ISO from ClinVar PMID:16757948
- Creld1 (CRELD disulfide isomerase 1): ISO from ClinVar PMID:25741868
- Csmd1: ISO from ClinVar PMID:25741868
- Csnk2a1 (casein kinase 2 alpha 1): ISO from ClinVar PMID:11574463
- Ctcf: ISO from ClinVar PMID:25741868
- Ctdp1: ISO from ClinVar PMID:14517542
- Ctnnb1: ISO from ClinVar PMID:23033978
- Ctsk (cathepsin K): ISO from ClinVar PMID:10074491
- Cul3: ISO from ClinVar PMID:25741868
- Cul4b: ISO from ClinVar PMID:17236139
- Cyb5r3: ISO from ClinVar PMID:25741868
- Cyfip2: ISO from ClinVar PMID:21107423
- Cyp11b3 (cytochrome P450, family 11, subfamily b, polypeptide 3): ISO from ClinVar PMID:12788848
- Dars2: ISO from ClinVar PMID:16199547
- Dctn2: ISO from ClinVar PMID:25741868
- Dcx: ISO from ClinVar PMID:11071144
- Ddx11 (DEAD/H-box helicase 11): ISO from ClinVar PMID:25741868
- Ddx3x: ISO from ClinVar PMID:22722829
- Deaf1: ISO from ClinVar PMID:24668509
- Dennd5b: ISO from ClinVar PMID:25741868
- Des: ISO from ClinVar PMID:17325244
- Dhcr7: ISO from ClinVar PMID:10814720
- Dhx30: ISO from ClinVar PMID:25741868
- Diaph1: ISO from ClinVar PMID:25741868
- Dlat: ISO from ClinVar PMID:25741868
- Dmap1 (DNA methyltransferase 1-associated protein 1): ISO from ClinVar PMID:25741868
- Dmd: ISO from ClinVar PMID:15643612
- Dnah14: ISO from ClinVar PMID:25741868
- Dnm1l: ISO from CTD PMID:17460227; ISO from ClinVar PMID:20696759
- Dnmt3a: ISO from ClinVar PMID:25741868; ISO from CTD PMID:30478443
- Dock6: ISO from ClinVar PMID:25741868
- Dok7: ISO from ClinVar PMID:25741868
- Donson: ISO from ClinVar PMID:25741868; ISO from CTD PMID:28191891
- Dus1l: ISO from ClinVar PMID:25741868
- Dvl1: ISO from ClinVar PMID:25741868
- Dync1h1: ISO from ClinVar PMID:18466635; ISO from CTD PMID:23603762
- Dyrk1a: ISO from ClinVar PMID:18414213
- Ears2: ISO from ClinVar PMID:22492562
- Ebf3: ISO from ClinVar PMID:25741868
- Echs1: ISO from ClinVar PMID:25741868
- Efl1: ISO from ClinVar PMID:25741868
- Eftud2: ISO from ClinVar PMID:24470203; ISO PMID:24470203
- Ehmt1: ISO from ClinVar PMID:15805155
- Eif2b1: ISO from ClinVar PMID:25741868
- Elac2: ISO from ClinVar PMID:25741868
- Emc1: ISO from ClinVar PMID:25741868
- Eng: ISO from ClinVar PMID:17576681
- Entpd8: ISO from ClinVar PMID:25741868
- Ep300: ISO from ClinVar PMID:10700188; ISO from ClinVar PMID:15706485
- Ep400: ISO from ClinVar PMID:25741868
- Epg5: ISO from ClinVar PMID:25741868
- Ercc4: ISO from ClinVar PMID:17183314
- Ercc6: ISO from CTD PMID:10739753
- Ercc8: ISO from ClinVar PMID:19894250
- Erf: ISO from ClinVar PMID:25741868
- F8: ISO from ClinVar PMID:25741868
- Fam20c (FAM20C, golgi associated secretory pathway kinase): ISO from ClinVar PMID:25741868
- Fance: ISO from ClinVar PMID:25741868
- Fars2: ISO from ClinVar PMID:25741868
- Fat4: ISO from ClinVar PMID:25741868
- Fdxr: ISO from ClinVar PMID:25741868
- Fezf2: ISO from ClinVar PMID:25741868
- Fgf10: ISO from ClinVar PMID:25741868
- Fgf8: ISO from ClinVar PMID:25741868
- Fgfr2: ISO from ClinVar PMID:10067911
- Fgfrl1 (fibroblast growth factor receptor-like 1): ISO from ClinVar PMID:25741868
- Fh: ISO from ClinVar PMID:25741868
- Flna: ISO from ClinVar PMID:28492532
- Flvcr1: ISO from ClinVar PMID:25741868
- Fmn2: ISO from ClinVar PMID:25741868
- Fn1: ISO from ClinVar PMID:25741868
- Foxg1: ISO from ClinVar PMID:1356269; ISO from CTD PMID:18627055
- Foxp1: ISO from ClinVar PMID:28492532
- Frem1: ISO from ClinVar PMID:25741868
- Frmd4a: ISO from ClinVar PMID:25741868
- Frmd5: ISO from ClinVar PMID:25741868
- Frmpd4: ISO from ClinVar PMID:25741868
- Gabbr2: ISO from ClinVar PMID:25741868
- Gabrb1: ISO from ClinVar PMID:25741868
- Gabrb2 (gamma-aminobutyric acid type A receptor subunit beta 2): ISO from ClinVar PMID:25741868
- Gabrb3: ISO from ClinVar PMID:28492532
- Gabrg2: ISO from ClinVar PMID:25741868
- Gata4: ISO from ClinVar PMID:18672102
- Gba1: ISO from ClinVar PMID:12595585
- Ghsr: ISO from ClinVar PMID:14715843
- Gja1: ISO from ClinVar PMID:28492532
- Gjb2: ISO from ClinVar PMID:10204859
- Gldc: ISO from ClinVar PMID:16601880
- Gli2: ISO from ClinVar PMID:25741868
- Gli3: ISO from ClinVar PMID:25741868
- Glra1 (glycine receptor, alpha 1): ISO from ClinVar PMID:24108130
- Gnai1: ISO from ClinVar PMID:25741868
- Gnb1: ISO from ClinVar PMID:25741868
- Gria3: ISO from ClinVar PMID:20716669
- Gria4 (glutamate ionotropic receptor AMPA type subunit 4): ISO from ClinVar PMID:25741868
- Grid2: ISO from ClinVar PMID:25741868
- Grik2: ISO from ClinVar PMID:25741868
- Grin1: ISO from ClinVar PMID:25741868
- Grin2a: ISO from ClinVar PMID:25741868
- Grin2b (glutamate ionotropic receptor NMDA type subunit 2B): ISO from ClinVar PMID:25741868
- Grm7: ISO from ClinVar PMID:25741868
- Gys2: ISO from ClinVar PMID:28492532
- H1f4: ISO from ClinVar PMID:25741868
- H3f3a: ISO from ClinVar PMID:25741868
- Hadhb (hydroxyacyl-CoA dehydrogenase trifunctional multienzyme complex subunit beta): ISO from ClinVar PMID:25741868
- Hars1: ISO from ClinVar PMID:17576681
- Hdac2: ISO from ClinVar PMID:11302704
- Hdac4: ISO from ClinVar PMID:25741868
- Hdac8: ISO from ClinVar PMID:20301283
- Hesx1: ISO from ClinVar PMID:19093031
- Hprt1: ISO from ClinVar PMID:15571220
- Hspg2: ISO from ClinVar PMID:25741868
- Huwe1 (HECT, UBA and WWE domain containing E3 ubiquitin protein ligase 1): ISO from ClinVar PMID:25741868
- Iars2: ISO from ClinVar PMID:25741868
- Iba57: ISO from ClinVar PMID:25741868
- Idh2: ISO from ClinVar PMID:20171147
- Ifih1: ISO from ClinVar PMID:24686847
- Ift122: ISO from ClinVar PMID:25741868
- Ift172: ISO from ClinVar PMID:25741868
- Ift74 (intraflagellar transport 74): ISO from ClinVar PMID:25741868
- Igf1: ISO PMID:20668042
- Igf1r: ISO from ClinVar PMID:22309212
- Ighmbp2: ISO from ClinVar PMID:23566544
- Il1rapl1: ISO from ClinVar PMID:25741868
- Inpp5k (inositol polyphosphate-5-phosphatase K): ISO from ClinVar PMID:25741868
- Iqsec2 (IQ motif and Sec7 domain ArfGEF 2): ISO from ClinVar PMID:21686261
- Itgb6: ISO from ClinVar PMID:25741868
- Itpr1: ISO from ClinVar PMID:12824425
- Itsn1: ISO from ClinVar PMID:25741868
- Jarid2 (jumonji and AT-rich interaction domain containing 2): ISO from ClinVar PMID:25741868
- Kansl1: ISO from ClinVar PMID:20301783
- Kat6a: ISO from ClinVar PMID:17374998
- Kcna2: ISO from ClinVar PMID:25741868
- Kcnj10: ISO from ClinVar PMID:24378235
- Kcnj2: ISO from ClinVar PMID:16217063
- Kcnma1: ISO from ClinVar PMID:25741868
- Kcnq2: ISO from ClinVar PMID:23934111
- Kcnq3: ISO from ClinVar PMID:28492532
- Kcnt1: ISO from ClinVar PMID:25741868
- Kcnv2: ISO from ClinVar PMID:17896311
- Kdm3b: ISO from ClinVar PMID:25741868
- Kdm5c: ISO from ClinVar PMID:25666439
- Kdm6a: ISO from ClinVar PMID:23076834
- Kif11: ISO from ClinVar PMID:22284827
- Kif14: ISO from ClinVar PMID:25741868
- Kif1a: ISO from ClinVar PMID:25265257
- Kif20b (kinesin family member 20B): ISS from MouseDO
- Kif23: ISO from ClinVar PMID:26539891
- Kif2a: ISO from CTD PMID:23603762; ISO from ClinVar PMID:25741868
- Kif5c: ISO from CTD PMID:23603762
- Kifbp: ISO from CTD PMID:15883926
- Klhl15 (kelch-like family member 15): ISO from ClinVar PMID:25741868
- Klhl7: ISO from ClinVar PMID:25741868
- Kmt2a: ISO from ClinVar PMID:22795537
- Kmt2b: ISO from ClinVar PMID:25741868
- Kmt2c: ISO from ClinVar PMID:25741868
- Kmt2d: ISO from ClinVar PMID:25741868
- Kmt2e: ISO from ClinVar PMID:25741868
- Knl1: ISO from ClinVar PMID:25741868
- Kntc1: ISO from ClinVar PMID:25741868
- Kras: ISO from ClinVar PMID:25741868
- Krit1: ISO from ClinVar PMID:25741868
- Kynu: ISO from ClinVar PMID:25741868
- L1cam: ISO from ClinVar PMID:10797421
- Larp7: ISO from ClinVar PMID:25741868
- Lemd2: ISO from ClinVar PMID:25741868
- Lig3: ISO from ClinVar PMID:25741868
- Lig4: ISO from ClinVar PMID:11779494
- Lins1 (lines homolog 1): ISO from ClinVar PMID:25741868
- Lmbrd2: ISO from ClinVar PMID:25741868
- Lmnb1: ISO from ClinVar PMID:25741868
- Lmnb2: ISO from ClinVar PMID:25741868
- Lonp1: ISO from ClinVar PMID:25741868
- Lrp5 (LDL receptor related protein 5): ISO from ClinVar PMID:25741868
- Lrp6: ISO from ClinVar PMID:25741868
- Lrpprc: ISO from ClinVar PMID:25741868
- Lrrc8a: ISO from ClinVar PMID:25741868
- Lztr1: ISO from ClinVar PMID:24362817
- Macf1: ISO from ClinVar PMID:25741868
- Map1b: ISO from ClinVar PMID:25741868
- Map2k2: ISO from ClinVar PMID:17366577
- Map3k12: ISO from ClinVar PMID:25741868
- Map3k7 (mitogen activated protein kinase kinase kinase 7): ISO from ClinVar PMID:25741868
- Mapk1: ISO from ClinVar PMID:25741868
- Masp1: ISO from ClinVar PMID:25741868
- Mast1: ISO from ClinVar PMID:25741868
- Mau2: ISO from ClinVar PMID:25741868
- Mbd5: ISO from ClinVar PMID:25741868
- Mbtps2: ISO from ClinVar PMID:25741868
- Mcm4: ISO from ClinVar PMID:25741868
- Mcph1: ISO PMID:12046007; ISO from ClinVar PMID:20978018; ISO PMID:23683352; 1 more
- Mcub: ISO from ClinVar PMID:25741868
- Mecp2: ISO from ClinVar PMID:10508514
- Med12: ISO from ClinVar PMID:25741868
- Med13: ISO from ClinVar PMID:25741868
- Med13l: ISO from ClinVar PMID:25741868
- Med23: ISO from ClinVar PMID:25741868
- Med27: ISO from ClinVar PMID:25741868
- Med29: ISO from ClinVar PMID:25741868
- Megf10: ISO from ClinVar PMID:25741868
- Mfsd2a: ISO from ClinVar PMID:25741868; ISO from CTD PMID:26005865
- Mfsd8: ISO from ClinVar PMID:25741868
- Mid1: ISO from ClinVar PMID:25741868
- Mipep: ISO from ClinVar PMID:25741868
- Mks1: ISO from ClinVar PMID:16415886
- Mmaa: ISO from ClinVar PMID:25741868
- Mmachc (metabolism of cobalamin associated C): ISO from ClinVar PMID:16311595
- Mocs1: ISO from ClinVar PMID:11891227
- Morc2: ISO from ClinVar PMID:25741868
- mt-Nd5: ISO from ClinVar PMID:28027978
- Mtfmt: ISO from ClinVar PMID:21907147
- Mthfr: ISO from ClinVar PMID:25741868

Disease: microcephaly
A congenital nervous system abnormality that is characterized by a significantly smaller than normal head in infants.
Identifier: DOID:10907
Synonyms: Congenital microcephaly; Microcephalies; microcephalus; microencephaly; Severe Congenital Microcephalies; Severe Congenital Microcephaly
Parent terms: is a congenital nervous system abnormality; is a Malformations of Cortical Development, Group I; is a Craniofacial Abnormalities
Child terms with annotated genes: pseudo-TORCH syndrome 1 (1); PHGDH deficiency (1); PSAT deficiency (1); neurodevelopmental disorder with microcephaly, absent speech, and hypotonia (1); Warburg micro syndrome (4); porencephaly (3); microcephaly with or without chorioretinopathy, lymphedema, or mental retardation (1); Feingold syndrome (1); Mowat-Wilson syndrome (2); MEHMO syndrome (1); syndromic X-linked intellectual disability Najm type (1); Christianson syndrome (9); severe combined immunodeficiency 124 (1); Seckel syndrome 1 (3); Seckel syndrome 4 (1); Seckel syndrome 2 (2); Arboleda-Tham syndrome (3); primary microcephaly (89); Zaki syndrome (1); spastic tetraplegia, thin corpus callosum, and progressive microcephaly (1); neurodevelopmental disorder with microcephaly, ataxia, and seizures (1); Li-Takada-Miyake syndrome (1); neurodevelopmental disorder with ataxia and brain abnormalities (1); neurodevelopmental disorder with dysmorphic facies, brain anomalies, and seizures (1); microcephaly, epilepsy, and diabetes syndrome (3); neurodevelopmental disorder with microcephaly, cortical malformations, and spasticity (1); Neu-Laxova syndrome 1 (2); mandibulofacial dysostosis, Guion-Almeida type (1); microcephaly, seizures, and developmental delay (2); spondyloepimetaphyseal dysplasia, Genevieve-type (1); mosaic variegated aneuploidy syndrome (7); Galloway-Mowat syndrome (12); microcephaly, growth deficiency, seizures, and brain malformations (1); neurodevelopmental disorder with microcephaly, cataracts, and renal abnormalities (1); intellectual developmental disorder with abnormal behavior, microcephaly, and short stature (1); complex cortical dysplasia with other brain malformations 15 (1); microcephaly-micromelia syndrome (1); Stromme syndrome (1); infantile cerebral and cerebellar atrophy with postnatal progressive microcephaly (1); Kaufman oculocerebrofacial syndrome (1); Cohen syndrome (2); cleft palate, cardiac defects, and intellectual disability (1); syndromic microphthalmia 13 (1); linear skin defects with multiple congenital anomalies 2 (1); CK syndrome (1); Filippi syndrome (1); lissencephaly 3 (4); lissencephaly 4 (2); lissencephaly 6 (1); NEURODEGENERATION, CHILDHOOD-ONSET, WITH PROGRESSIVE MICROCEPHALY (1); NEURODEVELOPMENTAL DISORDER WITH MICROCEPHALY, SEIZURES, AND NEONATAL CHOLESTASIS (1); Neurodevelopmental Disorder with Microcephaly, Epilepsy, and Hypomyelination (1); Raine Syndrome (1); Tsukahara Syndrome (1); neurodevelopmental disorder with microcephaly, arthrogryposis, and structural brain anomalies (6); Nabais Sa-de Vries Syndrome, Type 1 (1); Hoyeraal-Hreidarsson Syndrome (5); FETAL AKINESIA, RESPIRATORY INSUFFICIENCY, MICROCEPHALY, POLYMICROGYRIA, AND DYSMORPHIC FACIES (1); Wiedemann-Steiner syndrome (5); Asparagine Synthetase Deficiency (2)
